Organism: Homo sapiens
Source: Enrichr library Orphanet Augmented 2021
Set type: genes associated with a disease
Resource: http://www.orphadata.org/

Genes (101):
AC006946, ACAP2, ACTR2, ADAR, AGO1, AGTPBP1, AKNA, APAF1, ARHGAP19, ARID1A, ARID3B, ASAP1, ASXL2, ATM, ATXN7, BAZ2A, BICRAL, BOD1L1, BRWD3, CASP2, CBL, CDK12, CEP135, CHST11, CNTRL,
CREB1, CREBBP, CRLF3, DCP2, DICER1, DOCK11, E2F3, EP300, GATAD2B, GIT2, GPATCH2L, HELZ, HNRNPA1P49, INPP4A, JARID2, JMJD1C, KANSL1, KAT6A, KDM2B, KDM3B, KIF21B, KIF2A, KMT2A, KMT2D, LRRC37A15P,
LRRC37A4P, MAP3K1, MED13L, MSL2, MYCBP2, MYO9B, NIN, NPAT, NR2C2, OSBPL8, PAK2, PAPOLG, PCNX1, PHF21A, PIK3CD, PIKFYVE, PPP1R18, PRR14L, PRRC2C, RAPGEF6, RASA2, RBM33, RESF1, RNF111, RNF169,
RNF38, SETD2, SETX, SIN3A, SLC12A6, SLX4, SMCHD1, SMCR8, SMG1, SP1, SP4, SPEN, SSH2, STK4, SYNRG, TET3, TMPPE, TRAPPC10, TRERF1, TRRAP, TSSK4, UBXN7, XPO6, ZBTB34, ZNF318,
ZNF81

Gene set: Noonan syndrome-like disorder with juvenile myelomonocytic leukemia ORPHA:363972
